Organism: Homo sapiens
Source: Harmonizome dataset CCLE Cell Line Gene Expression Profiles
Set type: cell line
Association: gene-cell line associations by differential expression of gene across cell lines
Measurement: gene expression by microarray

High expression (304):
CLC, FCN1, ESX1, LYST, TIPE2, ANKRD35, GALR2, ELANE, CCDC22, GABRA4, CSF1R, GBGT1, NLRC4, PIGC, PARL, PROK2, VSIG4, DNMT3L, PRTN3, UTS2, LRP3, CFD, EIF3H, ACCS, OLIG1,
LGALS12, DEFA4, CYRIB, EZHIP, CXCR2, RGS19, VAMP8, MED30, RHEX, LILRA1, MPO, POLR3GL, POPDC1-AS1, NKX2-3, MNDA, SLC7A10, FAM53A, PARVG, MTBP, ABHD14B, FUT4, PIGB, CYSLTR1, PYCR2, ADAMDEC1,
SLITRK4, HK3, FRAT1, AZU1, IL6R, INKA1, WT1-AS, OPRL1, AIF1, PCYOX1L, NME8, BPI, TLR8, UTF1, ZNF485, PABPC3, RPL31, NAGA, NFAM1, MAN2B1, KBTBD11, VPS28, CHD1L, PAK6-AS1, SYNGR1,
SPI1, CX3CR1, NLRP3, CPSF1, PCED1A, LRMDA, DIAPH2, PRG2, ZNF438, RBL2, RASSF4, NUDT13, KCNAB2, SAMHD1, ZDHHC6, EIF2D, RNASE3, TREM2, PRAM1, ARHGEF39, CD1D, IPCEF1, COP1, LILRA2, CLEC5A,
CSF3R, FCER1G, LILRB2, SNX32, GNPAT, ZGLP1, TSNAX, RAB29, GANC, ITGB2, SH3BGRL, HCP5, LPAR4, FLT3, ATP8B4, SERPINB10, FSAF1, ILDR2, TOR2A, COQ8A, HMGN5, MS4A6A, ITGAM, PLB1, ADGRG3,
WAS, NUDT10, RNASE2CP, HSD17B11, IL17RA, DGKZ, RNF166, MS4A3, FAM163A, SERPINI2, GUSB, NUDT7, MELTF-AS1, RNASE2, LRRCC1, METTL21A, PXK, RPUSD3, ADGRE2, CEBPE, OAZ1, CFAP119, HS3ST4, DOCK2, PCDH11Y,
NPW, MFSD1, MTR, GRID1, MYO1F, CHCHD7, NAALAD2, EIF2B5, APOBR, FAM78A, RASGRP2, GPR84, SLC16A10, TLR2, C9orf78, DCPS, DSCC1, GALK1, FRAT2, NDUFB5, MCEMP1, LST1, AIG1, TIFAB, RELL2,
PNPLA1, ADGRB1, BNIP2, CAT, TRPC2, CDAN1, CACNB4, DCANP1, LRCH4, GIPC3, FAM184B, DLX4, SERPINB8, DPP10, MYBPH, RNF175, SIGLEC5, TYK2, VENTX, TERB2, SATB1, GAPT, SNAI3, ARK2C, CD300LF,
FCAMR, UFC1, RGL4, ABHD14A, MRPS18C, HESX1, WASHC5, THSD7B, RPL15, LPL, EMILIN2, AKR7A2, WNT6, PLD4, KIAA0930, ICAM3, LILRB4, RNASEL, CLEC12A, C16orf54, NRGN, FAM201A, LAT2, ANP32A-IT1, SIRPB2,
RNF32, LY86, RASSF2, MAPKAPK3, MBLAC2, CLEC11A, CACNA2D3, CFP, EVI2A, IMPDH2, ZFP36L2, FNDC10, TP53BP2, LYSMD2, MED28, CHI3L1, RPP25L, CDO1, PYCARD, COMMD8, WDR49, PGM2, ACTMAP, P2RY14, RP2,
CD300A, DARS2, QARS, CMC1, CEBPA, ABCB10, NPL, SLA, CARD9, RASGRP4, HBQ1, PADI4, LOC286367, CTSG, C2orf68, TRMT1L, AP5B1, CIB3, ASGR2, BDH1, HLA-F, OMA1, MS4A4A, CIAO2A, TREML4,
RPS14, CCDC169, EVI2B, ABCA2, GFI1, RPA4, TPR, C1orf162, TRAPPC11, DYNLT5, NUDT18, TMEM170B, UBE2Q2, UBE2E1, STK11IP, SMU1, MKNK1, PPIL3, SYCP2L, LOC100506882, DCLRE1C, FAM217B, TOP1MT, AGO4, SLX4IP,
MRPS14, HLX, LRRC8C, ATAD2

Low expression (204):
PBK, CRK, NECAP1, SPINT3, SLC11A2, TMEM53, KMT5A, TMEM237, UBE3B, VEGFB, TMEM151B, FKRP, DOCK9, OTUD7B, SMG6, USP9X, ZSCAN12, DIABLO, KCTD10, ZFYVE28, RILPL1, POU5F2, TMED2, SLC37A3, TLR7,
ZFR, SI, DNAJB6, CSRNP2, ATP2A2, TMTC3, CTTN, GFAP, UBE3C, GRIA2, ZNF562, INSYN1, DAG1, CDK17, SUN1, ZFAND5, TSEN34, TMEM245, DRC5, ARFIP1, FMN1, SEPTIN12, SPPL3, TNNT2, SNTB2,
ZNF876P, LOC728024, STAG2, MRPL51, EXOC3L1, ELK1, ATP1A2, SUOX, NELL1, OTP, MBNL2, FLOT1, PGAM5, PDCL2, HAPSTR1, ARPC1A, DMWD, MAP3K14, CD320, MDM2, FBXO21, RBSN, RNF10, DSCR4, REN,
GOLGA3, TMEM263, BEST4, OR10H1, GOLT1B, FOXR1, ZNF805, DCUN1D3, PCDHB7, MIGA1, SEC14L2, DCTN2, NUAK2, KLRB1, PPME1, PEX11G, SPATS2, DNAJB7, DNAJC25, OR2B6, CACNB1, SMAGP, ABCB6, CYP1B1-AS1, HORMAD2,
LINC02880, MPZL1, UPP1, TRAFD1, CCDC190, BCAS4, CSF1, S100A16, TAS2R16, ISCU, PTPN11, VEZT, TRAV12-2, ARHGEF12, SPIN3, ANKLE2, NAA25, MTMR8, PLAAT5, ATG16L1, SPTLC1, BLK, DNM3OS, APOA5, CLDN2,
KRT32, LOC100129620, PXN, TFG, ABCA4, NFE2L1, MGP, LRRN4, KRT10, ERC2-IT1, RERE, DIPK1A, DCTN4, EPHA5, CMAS, FAM177A1, LOC100506124, FIBIN, FUT9, HYKK, FAM20A, LOC100506406, CAMSAP2, KRT10-AS1, SERTM1,
NUDT16L2P, IPPK, KIF3A, BFSP2, SSMEM1, DIP2B, LENG1, FAM24A, VGLL1, LGALS3, NTM, LOC100505727, UNC119B, ZC3H7B, PIK3C2A, ZXDB, OR14J1, TLL1, ETV7, GPR107, TEX26, RITA1, RAB21, IQSEC2, ATXN2,
CEACAM7, DEFB129, SAMD4A, MEIS3, PIP4K2C, SUDS3, TRIM69, NPPB, ZNF544, PACSIN1, ZNF579, ZNF784, FNBP1L, TMBIM6, NPHP1, YES1, CLCA3P, SPPL2C, TRAV27, HLA-DOB, ARHGAP6, IGKC, EML6, IL17RD, CFAP95,
CDC42BPB, CLUHP3, DNASE2, KIF25

Gene set: SKM1
